Organism: Gallus gallus
Source: Gene Ontology annotations
Aspect: biological process
Evidence codes: IEA electronic annotation

Genes annotated directly: involved in, IEA (5):
- CLEC14A (C-type lectin domain containing 14A)
- DAB2IP (DAB2 interacting protein)
- KDR (kinase insert domain receptor)
- PDCD6 (programmed cell death 6)
- SLC31A1 (solute carrier family 31 member 1)

GO term: vascular endothelial growth factor receptor-2 signaling pathway
The series of molecular signals initiated by a ligand binding to a vascular endothelial growth factor receptor-2 (VEGFR-2) on the surface of a target cell, and ending with the regulation of a downstream cellular process, e.g. transcription.
Identifier: GO:0036324
Synonyms: FLK-1 signaling pathway; KDR signaling pathway; VEGFR-2 signaling pathway; VEGFR2 signaling pathway
Parent terms: is a vascular endothelial growth factor receptor signaling pathway
